gap junction channel activity involved in cell communication by electrical coupling
Rattus norvegicus, Gene Ontology annotations

Any gap junction channel activity that is involved in cell communication by electrical coupling.

Identifier: GO:1903763
Synonyms: innexin channel activity involved in cell communication by electrical coupling
Parent terms: is a gap junction channel activity
Child terms with annotated genes: gap junction channel activity involved in cardiac conduction electrical coupling (3)
Aspect: molecular function
Evidence codes: ISO sequence orthology

Genes annotated directly: enables, ISO (4):
Gjb2, Gjc2, Gja1, Gjb6

Further genes annotated to more specific terms (3):
- Gjd3 (gap junction protein, delta 3)
- Gjc1 (gap junction protein, gamma 1)
- Gja5 (gap junction protein, alpha 5)
